L-isoleucine transmembrane transporter activity
Schizosaccharomyces pombe, Gene Ontology annotations

Enables the transfer of L-isoleucine from one side of a membrane to the other. L-isoleucine is (2R*,3R*)-2-amino-3-methylpentanoic acid.

Identifier: GO:0015188
Parent terms: is a neutral L-amino acid transmembrane transporter activity; is a L-amino acid transmembrane transporter activity; is a branched-chain amino acid transmembrane transporter activity
Aspect: molecular function
Evidence codes: IMP mutant phenotype

Genes annotated directly (2):
- fnx1 (vacuolar amino acid transmembrane transporter Fnx1): enables, IMP PMID:18503766
- fnx2 (vacuolar amino acid transmembrane transporter Fnx2): enables, IMP PMID:18503766
